Organism: Mus musculus
Source: miEAA, GO Annotations indirect mature

microRNAs (75):
- mmu-let-7b-5p
- mmu-let-7d-5p
- mmu-miR-101a-3p
- mmu-miR-101b-3p
- mmu-miR-106a-5p
- mmu-miR-106b-5p
- mmu-miR-1192
- mmu-miR-1199-5p
- mmu-miR-124-3p
- mmu-miR-129-5p
- mmu-miR-1306-5p
- mmu-miR-130a-3p
- mmu-miR-132-3p
- mmu-miR-136-5p
- mmu-miR-148a-3p
- mmu-miR-149-5p
- mmu-miR-15a-5p
- mmu-miR-17-5p
- mmu-miR-181a-5p
- mmu-miR-190a-5p
- mmu-miR-19a-3p
- mmu-miR-19b-3p
- mmu-miR-1a-3p
- mmu-miR-204-5p
- mmu-miR-205-5p
- mmu-miR-206-3p
- mmu-miR-20a-5p
- mmu-miR-20b-5p
- mmu-miR-216a-5p
- mmu-miR-216b-5p
- mmu-miR-21a-3p
- mmu-miR-22-3p
- mmu-miR-223-3p
- mmu-miR-224-5p
- mmu-miR-24-3p
- mmu-miR-26a-5p
- mmu-miR-27b-3p
- mmu-miR-301b-3p
- mmu-miR-30a-5p
- mmu-miR-30d-5p
- mmu-miR-30e-5p
- mmu-miR-324-3p
- mmu-miR-327
- mmu-miR-329-3p
- mmu-miR-339-3p
- mmu-miR-339-5p
- mmu-miR-340-5p
- mmu-miR-34b-5p
- mmu-miR-362-3p
- mmu-miR-362-5p
- mmu-miR-381-3p
- mmu-miR-425-5p
- mmu-miR-452-5p
- mmu-miR-466d-5p
- mmu-miR-466i-3p
- mmu-miR-466i-5p
- mmu-miR-466k
- mmu-miR-466l-5p
- mmu-miR-466n-5p
- mmu-miR-491-5p
- mmu-miR-495-3p
- mmu-miR-499-5p
- mmu-miR-5101
- mmu-miR-539-5p
- mmu-miR-592-5p
- mmu-miR-669f-3p
- mmu-miR-669n
- mmu-miR-684
- mmu-miR-706
- mmu-miR-760-5p
- mmu-miR-7a-1-3p
- mmu-miR-7a-2-3p
- mmu-miR-7b-5p
- mmu-miR-9-5p
- mmu-miR-93-5p

microRNA set: excitatory postsynaptic potential (GO:0060079)
